Gene set: 20077526-TableS4
Species: Homo sapiens
Database: Harmonizome dataset GeneSigDB Published Gene Signatures
Study: PMID:20077526
Link: http://genesigdb.org/genesigdb/signaturedetail.jsp?signatureId=20077526-TableS4
Set type: PubMedID
Association: gene-PubMedID associations by PubMedID of publication reporting gene signature
Measurement: association by data aggregation

Genes (266):
MAL2, EFNA5, ARID1B, SENP6, HCFC2, TPM3, DDX60, IQGAP2, AKAP17A, ELAC1, SDCBP, MIPOL1, FOSL2, LPAR5, CDC42EP4, SMARCA2, DHRS3, ACVR1, LAMA5, SLC16A6, LRATD2, MOCOS, ATP6V1C1, DCLK1, ATP8B3,
SLC16A14, ZNF226, DDX52, CCN3, SYT1, SOX4, SPATA20, ITPR1, ZC4H2, PUDP, AMMECR1, RAB38, S100A14, ARHGEF19, ITPRID2, ITGB5, ATP2A2, TLE1, GEM, XYLT2, DPY19L4, NLRP4, TMEM41B, COL6A3, TANC2,
RGCC, LRRC37A2, AGPAT5, FCHO2, DKK1, NFIB, RAB2A, OTUD6B-AS1, VPS8, ASMTL, CRYBG1, MECOM, DSC2, CD24P4, ERVK3-1, SLC30A1, MSX1, MAN1A1, TAF11, MTFR1, TLE3, DDIT4L, TM7SF2, EMC2, AP1S2,
EFCAB11, CA13, SHROOM3, DECR1, KRT23, TRAPPC2, YIPF5, VSNL1, SDR16C5, NABP1, TSFM, SPINK2, FOXO1, SLC25A21, FXYD3, EMP1, PCGF2, SEMA3A, RBCK1, THBS1, FOXC1, SLC39A4, LYN, TSPAN13, KIZ,
CYP24A1, GCNT1, IRAK2, ISL1, TEAD3, MPZL2, SYK, PPP1R16A, IFNLR1, CHD7, APOBEC3B, CPVL, LACTB2, WDR33, CRACD, KIAA1671, COL6A1, CTDSP2, SPTLC1, RBM47, PDGFC, VIRMA, SMPDL3A, STC2, STXBP6,
SZT2, MIR9-1HG, CREBZF, NFYC, TBX3, TBL1XR1, ARMCX3, PHLDB2, RAPGEF2, PRKACB, GCHFR, JAG1, EVA1A, GPM6A, ATP5IF1, SAV1, CYB5B, KCTD15, MBD2, LOXL4, SCARB1, FZD3, SRSF7, PLPP3, ZBED2,
RSF1, VDR, TBCCD1, ASPM, RPP30, MAST4, ZFYVE28, GPR87, EP400P1, GRHL2, PRKX, PPM1A, BCL6, SIN3A, EPHX4, GGPS1, OSR2, UNK, PRKAR1B, NR3C1, DUSP6, NCOA2, KPNB1, CHCHD7, ZNF618,
JADE1, SUMO3, NBR1, KBTBD11, PEG10, GLIS3, GGH, SNORD3C, EFNA4, KCNH2, ZFTRAF1, DUS4L, MMD, SYBU, CBX5, MAMDC2, RBMS1, TPM2, TACSTD2, RIPK2, GPATCH2, B4GALT4, SERPINE1, TMEM201, MID1,
OVOL1, FBXO6, ARMC9, SUSD2, SIPA1L2, JAZF1, EXPH5, PCDH7, TACC2, TROAP, MTAP, MAP4K4, HK2, RPS24, WDR76, DRC8, C6orf62, ELAPOR1, LOXL2, SLC2A3, ANKRD1, UBALD2, JHY, OXR1, ACSM3,
TTC12, SRSF1, TBC1D31, NFE2L3, MROH1, ARHGAP27, VCPIP1, FGD6, RPS6KA2, UBE2I, RCBTB2, RBIS, GEMIN8, SERPINH1, BEND7, UPP1, SLC68A1, SNTB1, MARCKS, PDLIM5, BMAL1, MIR601, BPNT2, IGF2BP3, UQCRB,
MCPH1, MITF, TRNT1, CAMK1D, EXOSC6, CA2, ZC3HAV1L, CTHRC1, MSR1, PARP8, PAWR, KLHL7, HOXB8, SEC24A, NEAT1, PABIR2
